Gene set: abnormal skin development
Species: Mus musculus (genes given as human orthologs)
Database: Harmonizome dataset MPO Gene-Phenotype Associations
Description: anomaly in the formation of the membranous protective covering of the body (Mammalian Phenotype Ontology, MP_0003941)
Link: http://www.informatics.jax.org/searches/Phat.cgi?id=MP:0003941
Set type: phenotype
Association: gene-phenotype associations from phenotyping studies of knockout mice
Measurement: association by various assays depending on phenotype

Genes (14):
ABHD5 CERS3 FREM2 TCF15 VDR IRF6 FRAS1 CRIM1 PDGFRA ABCA12 TP63 TGM3 FH MIR205
